PMC3164983__F1
Homo sapiens, Harmonizome dataset PFOCR Pathway Figure Associations 2024

mTOR inhibitors in renal cell carcinoma (Pathway Figure Optical Character Recognition, )

Study: PMC3164983
Link: https://pfocr.wikipathways.org/figures/PMC3164983__F1.html
Set type: pathway
Association: protein-pathway associations extracted from figures in published literature
Measurement: association by literature curation

Genes (7):
- MTOR (mechanistic target of rapamycin kinase)
- EIF4E (eukaryotic translation initiation factor 4E)
- TSC2 (TSC complex subunit 2)
- RICTOR (RPTOR independent companion of MTOR complex 2)
- RHEB (Ras homolog, mTORC1 binding)
- TSC1 (TSC complex subunit 1)
- PDK1 (pyruvate dehydrogenase kinase 1)
